Organism: Homo sapiens
Source: Harmonizome dataset HMDB Metabolites of Enzymes
Set type: metabolite
Association: protein-metabolite associations by manual literature curation
Measurement: association by literature curation

Genes (34):
- APOA1 (apolipoprotein A1)
- APOA4 (apolipoprotein A4)
- APOA5 (apolipoprotein A5)
- APOB (apolipoprotein B)
- APOC3 (apolipoprotein C3)
- APOE (apolipoprotein E)
- CD36 (CD36 molecule (CD36 blood group))
- CEL (carboxyl ester lipase)
- CES1 (carboxylesterase 1)
- CETP (cholesteryl ester transfer protein)
- CPT1A (carnitine palmitoyltransferase 1A)
- CPT1B (carnitine palmitoyltransferase 1B)
- CPT2 (carnitine palmitoyltransferase 2)
- DGAT1 (diacylglycerol O-acyltransferase 1)
- DGAT2 (diacylglycerol O-acyltransferase 2)
- LIPA (lipase A, lysosomal acid type)
- LIPC (lipase C, hepatic type)
- LIPE (lipase E, hormone sensitive type)
- LIPF (lipase F, gastric type)
- LIPG (lipase G, endothelial type)
- LPL (lipoprotein lipase)
- MGLL (monoglyceride lipase)
- MOGAT1 (monoacylglycerol O-acyltransferase 1)
- MOGAT2 (monoacylglycerol O-acyltransferase 2)
- MOGAT3 (monoacylglycerol O-acyltransferase 3)
- MTTP (microsomal triglyceride transfer protein)
- P4HB (prolyl 4-hydroxylase subunit beta)
- PLB1 (phospholipase B1)
- PNLIP (pancreatic lipase)
- PNLIPRP1 (pancreatic lipase related protein 1)
- PNLIPRP2 (pancreatic lipase related protein 2 (gene/pseudogene))
- PNPLA3 (patatin like domain 3, 1-acylglycerol-3-phosphate O-acyltransferase)
- PNPLA4 (patatin like domain 4, phospholipase and triacylglycerol lipase)
- SLC27A1 (solute carrier family 27 member 1)

Gene list: TG(22:4(7Z,10Z,13Z,16Z)/14:0/22:6(4Z,7Z,10Z,13Z,16Z,19Z))
Link: http://www.hmdb.ca/metabolites/HMDB54647
